cardiac myofibril assembly
Homo sapiens, Harmonizome dataset GO Biological Process Annotations 2023

The process whose specific outcome is the progression of the cardiac myofibril over time, from its formation to the mature structure. A cardiac myofibril is a myofibril specific to cardiac muscle cells. (Gene Ontology, GO_0055003)

Link: http://amigo.geneontology.org/amigo/term/GO_0055003
Set type: biological process
Association: gene-biological process associations from curated gene annotations
Measurement: association by literature curation

Genes (16):
- MEF2A (myocyte enhancer factor 2A)
- FHOD3 (formin homology 2 domain containing 3)
- MYLK3 (myosin light chain kinase 3)
- NEBL (nebulette)
- PDGFRA (platelet derived growth factor receptor alpha)
- ADPRHL1 (ADP-ribosylhydrolase like 1)
- OBSL1 (obscurin like cytoskeletal adaptor 1)
- NRAP (nebulin related anchoring protein)
- MYL2 (myosin light chain 2)
- CSRP3 (cysteine and glycine rich protein 3)
- PROX1 (prospero homeobox 1)
- PDGFRB (platelet derived growth factor receptor beta)
- NEB (nebulin)
- ACTC1 (actin alpha cardiac muscle 1)
- TCAP (titin-cap)
- TTN (titin)
